GO0051895 negative regulation of focal adhesion assembly
Homo sapiens, miEAA, miRWalk GO mature

microRNAs (43):
hsa-let-7a-5p hsa-let-7b-5p hsa-let-7d-5p hsa-miR-1-3p hsa-miR-103a-3p hsa-mir-106a hsa-mir-106b hsa-miR-106b-5p hsa-miR-107 hsa-miR-132-3p hsa-miR-141-3p hsa-miR-144-3p hsa-miR-155-5p hsa-miR-17-5p hsa-miR-181b-5p hsa-miR-18a-5p hsa-miR-193b-3p hsa-miR-19a-3p hsa-miR-19b-3p hsa-miR-205-5p hsa-miR-20a-5p hsa-miR-21-5p hsa-miR-214-3p hsa-miR-216a-5p hsa-miR-217-5p
hsa-miR-22-3p hsa-miR-221-3p hsa-miR-222-3p hsa-miR-23a-3p hsa-miR-23b-3p hsa-miR-26a-5p hsa-miR-29a-3p hsa-miR-29b-3p hsa-miR-30a-3p hsa-miR-30a-5p hsa-miR-33a-5p hsa-miR-494-3p hsa-miR-519a-3p hsa-miR-519c-3p hsa-miR-519d-3p hsa-miR-92a-3p hsa-miR-93-5p hsa-miR-98-5p
